PMC5682285-41467 2017 1744 MOESM8 ESM.xlsx-Decreased In Both CSDE1 KD hESC-gene Id AR
Homo sapiens, Enrichr library Rummagene transcription factors

Study: PMC5682285
Set type: gene sets mined from supplementary tables of open-access papers
Resource: https://rummagene.com/

Genes (685):
AASS, ABCC4, ABCD3, ABCE1, ABHD3, ACADSB, ACER3, ACOXL, ACTA1, ACVR2B, ADAM8, ADAMTS16, ADAMTS2, ADRA2B, ADSS2, AGPAT3, AGPAT5, AGRN, AGTPBP1, AHNAK, AIDA, AK3, AKAP1, AKAP12, AKIRIN1,
ALDH1A3, ALG6, ANKRD24, ANKRD27, ANKRD65, AP1AR, AP1M2, AP1S2, APELA, APH1B, ARHGEF19, ARL5A, ARL5B, ARSI, ARTN, ASPH, ASS1, ATAD5, ATF7IP, ATP11B, ATP11C, ATP13A3, B3GNT2, B3GNT3, BBS10,
BBS9, BCAM, BET1, BICD1, BMP4, BMP7, BMPR1A, BSPRY, C1QL1, C1QTNF12, C2CD4C, C2CD5, CA4, CACNG4, CAMKMT, CAPN6, CASK, CAVIN1, CAVIN3, CAVIN4, CBLC, CCDC152, CCDC92B, CCKBR, CCL26,
CCNYL1, CCNYL2, CCNYL3, CCSAP, CD164L2, CD24, CD2AP, CD4, CD55, CD70, CD82, CD9, CDA, CDC42BPG, CDC50A, CDC50B, CDC73, CDCP1, CDH1, CDH6, CDH8, CDK1, CDKN1B, CEBPZ, CEMIP2,
CENPQ, CFAP97, CFD, CGGBP1, CGN, CGNL1, CHML, CHMP2B, CHMP5, CHP2, CHSY1, CITED2, CLDN12, CLDN23, CLDN3, CLDN4, CLIC4, CLU, CNTNAP2, COCH, COL1A1, COL9A3, COMMD8, CPNE7, CPZ,
CRABP2, CREG1, CSDE1, CSGALNACT2, CST6, CTSH, CTSL, CTSV, CXADR, CXCL14, CYB561, CYCS, CYP26A1, CYP2S1, DARS1, DAZ1, DAZ2, DAZ3, DAZ4, DAZL, DBNDD1, DCLK1, DCP2, DCXR, DDIT4,
DDX21, DDX3X, DEK, DEPDC1B, DESI2, DGAT2, DHRS3, DHTKD1, DIAPH2, DLK1, DNA2, DNAJB14, DNAJC10, DNAJC15, DPEP3, DPPA2, DPY19L4, DRAM2, DRD4, DSC2, DSCC1, DSG2, ECHDC3, ECT2, EDN1,
EFNB2, EIF2AK2, ELMO3, ELOVL1, ELOVL4, ELOVL5, EMB, ENPP5, ENTPD2, EPHA4, ERLIN2, ERMP1, ERO1A, ESF1, ESYT2, ETAA1, F2RL1, FA2H, FABP5, FABP5P3, FADS3, FAM110A, FAM131C, FAM199X, FAM3C,
FERMT2, FEZ1, FEZF1, FGF19, FGF2, FGFR1OP2, FGFR2, FGFR3, FGFR4, FILIP1, FOLR1, FOXH1, FOXI3, FRAT2, FRZB, FST, FXYD6, FXYD6P3, FZD5, FZD7, FZD8, G2E3, G3BP2, GABRP, GADD45G,
GAL, GALNT1, GALNT12, GALNT18, GALNT3, GAS6, GATM, GCC2, GCNT1, GJA1, GLO1, GMFB, GNA13, GNG10, GNPNAT1, GNPTAB, GOLIM4, GOLPH3, GOLT1B, GPC3, GPC4, GPN3, GPR143, GPR160, GPR63,
GRHL2, GRPR, GSDME, GTF2A1, GULP1, GXYLT1, H1-0, HACD1, HELLS, HENMT1, HESX1, HIPK1, HNRNPDL, HOOK1, HPDL, HS6ST1, HS6ST2, HSD17B12, HSPA13, HSPA1A, HTR1D, HYAL1, IARS2, ID1, ID2,
ID4, IDO1, IFITM1, IFITM3, IGF2BP3, IGFBPL1, IGSF21, IMPA1, IMPACT, INPP5F, INSR, IP6K3, IQGAP1, IRX1, IRX2, ISG15, ITLN1, ITLN2, ITM2B, JADE3, JRKL, KCNG3, KCNJ4, KCNK1, KCNK12,
KCNK6, KCNS3, KCTD6, KDM6A, KIAA1217, KIT, KLF15, KLHDC7A, KLHL15, KLRG2, KPNA3, KRAS, KRT19, KTN1, L2HGDH, LAD1, LAG3, LAMA5, LAMP2, LAPTM4B, LARGE2, LAYN, LBR, LCN10, LDHD,
LHX5, LIN28A, LITAF, LMAN1, LMO1, LPL, LRATD2, LRIG2, LRP8, LRRC40, LRRCC1, LRRN1, LUZP2, LY6E, MAGT1, MAL2, MAN2A1, MAP4K3, MARCHF3, MARCHF6, MARVELD2, MARVELD3, ME2, MED14, MFGE8,
MFSD6L, MGST1, MIS18BP1, MLPH, MPHOSPH6, MRS2, MSX2, MT1X, MT2A, MTARC1, MTDH, MTX3, MYCN, MYL7, MYO6, NAMPT, NEBL, NECTIN3, NHLH2, NMI, NOP56, NPAS1, NPTX2, NPW, NPY1R,
NSG1, NT5DC1, NTF4, NUFIP2, NUS1, NXPH4, NXT2, OLFML3, OSBPL8, OTULINL, OTX2, P4HA1, PABPC1, PABPC3, PAIP2B, PALM3, PAMR1, PAWR, PCDH18, PCMTD2, PCSK9, PCYOX1, PDIA6, PDLIM1, PDLIM3,
PDP1, PDS5A, PDZD8, PELI2, PERP, PGRMC2, PHACTR2, PHETA2, PI4K2B, PIGV, PIM1, PKDCC, PKN2, PKP3, PLCL2, PLEKHB1, PLP1, PLPP1, PLPP3, PLS1, PODXL, PPAT, PPIC, PPID, PPP1CC,
PPP1R2, PPP1R2B, PPP1R2P1, PPP1R3B, PPP2R2C, PRDM14, PRDX3, PRDX4, PRELID3B, PRIMA1, PRKAR2B, PRODH, PRPS2, PRSS8, PSAT1, PSMD10, PTAR1, PTCH1, PTGES3, PTH2, PTPN13, PTPN14, PTPRJ, PXYLP1, QKI,
RAB17, RAB20, RAB28, RAB38, RAB5A, RABGAP1L, RAP1GAP, RARG, RASD1, RASSF7, RAX, RB1CC1, RBBP8, RBM12B, RBP7, RBPJ, RC3H2, RCN2, RECK, REEP4, REEP5, REEP6, RESF1, RET, RFC3,
RFXAP, RGS10, RHBDF1, RHOU, RHPN2, RHPN2P1, RIMOC1, RLN1, RLN2, RNASET2, RNF11, RNF168, RPL39L, RTN3, RUMY1, RUMY2, RUMY3, RUMY4, RYBP, RYK, S100A6, SALL4, SAMHD1, SCAMP1, SCGB3A2,
SCNN1A, SDC2, SEC23A, SELENOF, SEMA4A, SEMA4C, SEMA4D, SEMA6A, SENP2, SERAC1, SERINC1, SERINC5, SERPINB1, SERPINB9, SERPINF1, SESN3, SFRP5, SGCB, SGPP1, SH3GL2, SHISA2, SINHCAF, SIRT1, SIT1, SIX3,
SKIC3, SKIDA1, SLC11A2, SLC16A1, SLC16A10, SLC17A9, SLC19A2, SLC25A13, SLC25A36, SLC25A4, SLC30A1, SLC30A3, SLC30A6, SLC30A7, SLC35A5, SLC35F2, SLC36A4, SLC38A1, SLC39A10, SLC39A8, SLC45A3, SLC4A8, SLC52A3, SLC6A15, SLC71A1,
SLC7A2, SMAGP, SMC5, SMG1, SMIM13, SMIM15, SMTNL2, SNAI3, SNAPC1, SNX2, SNX25, SNX4, SNX6, SOWAHC, SOX2, SOX21, SPART, SPATA18, SPIN1, SPINK5, SPINT1, SPINT2, SPPL2A, SPTBN4, SPTLC1,
SSH3, SSR1, ST14, STAM, STK26, STOM, STRBP, STT3B, STXBP3, SUCLA2, SUZ12, SYN3, SYT7, TAC3, TADA1, TCEA1, TCF7L1, TDRP, TENT5B, TERF1, TET1, TFAP2C, TFDP1, TFDP3, TFRC,
TGFBR1, TGFBR3L, TM2D1, TM9SF2, TM9SF3, TMA16, TMC4, TMED2, TMED7, TMED7-TICAM2, TMEM106B, TMEM125, TMEM128, TMEM158, TMEM190, TMEM200A, TMEM200B, TMEM209, TMEM38B, TMEM41B, TMEM54, TMEM61, TMEM64, TMEM87B, TMEM88,
TMEM92, TMEM98, TMPRSS2, TMTC1, TMTC2, TMTC3, TMX1, TNFRSF19, TNFSF9, TNKS2, TNNC1, TNPO1, TOB1, TP53I11, TPM1, TRAM1, TRAM1L1, TRDN, TRIM24, TRIM71, TRNP1, TRPC6, TRPM7, TRPV4, TRUB1,
TSPAN2, TSPAN6, TUBB4A, TUNAR, TWSG1, TXNDC16, UBA2, UBE2D1, UBE2T, UFL1, UGP2, UNC93B1, USO1, USP44, USP9X, UXS1, VAT1L, VILL, VIPR1, WDFY1, WDHD1, XPO1, XPOT, YEATS4, ZBTB26,
ZDHHC13, ZDHHC2, ZFP36L2, ZIC3, ZMPSTE24, ZNF146, ZNF217, ZNF22, ZNF449, ZNRF3
